# aromatic-degradation iModulon

Organism: Sulfolobus acidocaldarius DSM 639
Source: iModulonDB, dataset modulome
Method: independent component analysis of an RNA expression compendium
Expression variance explained: 0.60%

Member genes:
- hudA (SACI_RS09935): UbiD family decarboxylase [Coenzyme transport and metabolism]
- adh_2 (SACI_RS09945): NAD(P)-dependent alcohol dehydrogenase [Energy production and conversion]
- proP_2 (SACI_RS09950): MFS transporter [Inorganic ion transport and metabolism]
- nagAc (SACI_RS09955): aromatic ring-hydroxylating dioxygenase subunit alpha [Inorganic ion transport and metabolism]
- absAb (SACI_RS09960): aromatic ring dioxygenase subunit B [Secondary metabolites biosynthesis, transport, and catabolism]
- Saci_2061 (SACI_RS09965): helix-turn-helix domain-containing protein [Function unknown]
- acsA_4 (SACI_RS09970): acetyl-CoA synthetase [Lipid transport and metabolism]
- caiD (SACI_RS09975): enoyl-CoA hydratase/isomerase family protein [Lipid transport and metabolism]
- cdhA_4 (SACI_RS09980): xanthine dehydrogenase family protein molybdopterin-binding subunit [Energy production and conversion]
- Saci_2137 (SACI_RS10335): beta-alanine aminotransferase [Coenzyme transport and metabolism]

Category: Misc Metabolism
